microRNA set: ADP binding (GO:0043531)
Species: Homo sapiens
Database: miEAA, GO Annotations indirect mature

microRNAs (556):
hsa-miR-6891-5p, hsa-miR-1291, hsa-miR-6894-3p, hsa-miR-22-3p, hsa-miR-4424, hsa-miR-33b-3p, hsa-miR-6131, hsa-miR-519e-3p, hsa-miR-6736-3p, hsa-let-7c-5p, hsa-miR-98-3p, hsa-miR-1305, hsa-miR-3681-3p, hsa-miR-6134, hsa-miR-610, hsa-miR-4485-5p, hsa-miR-7-2-3p, hsa-miR-4776-3p, hsa-miR-372-3p, hsa-miR-216a-5p, hsa-miR-548u, hsa-miR-1271-3p, hsa-let-7f-2-3p, hsa-miR-6755-3p, hsa-miR-548e-5p,
hsa-miR-526b-3p, hsa-miR-6848-3p, hsa-miR-4719, hsa-miR-4654, hsa-miR-520a-3p, hsa-miR-3134, hsa-miR-4731-3p, hsa-miR-5187-3p, hsa-miR-4639-3p, hsa-miR-6746-5p, hsa-miR-99b-3p, hsa-miR-624-3p, hsa-miR-7159-3p, hsa-miR-6781-5p, hsa-miR-616-5p, hsa-miR-149-3p, hsa-miR-548am-3p, hsa-miR-138-5p, hsa-miR-6865-5p, hsa-miR-513c-3p, hsa-miR-183-5p, hsa-miR-27b-5p, hsa-miR-145-3p, hsa-miR-4514, hsa-miR-92a-3p,
hsa-miR-3692-3p, hsa-miR-4644, hsa-miR-125b-5p, hsa-miR-6884-5p, hsa-miR-93-5p, hsa-miR-616-3p, hsa-miR-5693, hsa-miR-4744, hsa-miR-302c-3p, hsa-let-7a-5p, hsa-miR-4801, hsa-miR-6873-5p, hsa-miR-550a-3-5p, hsa-miR-30a-5p, hsa-let-7b-3p, hsa-miR-4780, hsa-miR-1247-3p, hsa-miR-4729, hsa-miR-6839-5p, hsa-miR-340-3p, hsa-miR-1231, hsa-miR-1827, hsa-miR-650, hsa-miR-4458, hsa-miR-6852-5p,
hsa-miR-569, hsa-miR-193a-5p, hsa-miR-96-5p, hsa-miR-5009-5p, hsa-miR-6827-3p, hsa-miR-548n, hsa-miR-4310, hsa-miR-378j, hsa-miR-3606-3p, hsa-miR-520h, hsa-miR-4753-3p, hsa-miR-383-5p, hsa-miR-6783-3p, hsa-miR-4789-5p, hsa-miR-4640-5p, hsa-miR-31-5p, hsa-miR-579-3p, hsa-miR-6861-3p, hsa-miR-548aj-3p, hsa-miR-302d-3p, hsa-miR-4421, hsa-miR-4457, hsa-miR-93-3p, hsa-miR-4698, hsa-let-7f-5p,
hsa-miR-194-3p, hsa-miR-134-3p, hsa-miR-20a-3p, hsa-miR-6837-3p, hsa-miR-6787-3p, hsa-miR-376a-5p, hsa-miR-30e-5p, hsa-miR-1185-1-3p, hsa-miR-6821-5p, hsa-miR-4700-3p, hsa-miR-6893-3p, hsa-miR-1229-3p, hsa-miR-6864-5p, hsa-miR-4318, hsa-miR-33a-3p, hsa-miR-1910-3p, hsa-miR-495-3p, hsa-miR-548ah-3p, hsa-miR-6801-5p, hsa-miR-615-3p, hsa-miR-615-5p, hsa-miR-6887-3p, hsa-miR-8061, hsa-miR-3918, hsa-miR-4482-3p,
hsa-miR-142-5p, hsa-miR-548z, hsa-miR-6833-3p, hsa-miR-3929, hsa-miR-6875-5p, hsa-miR-6878-3p, hsa-miR-106b-3p, hsa-miR-197-3p, hsa-miR-552-5p, hsa-miR-192-5p, hsa-miR-6871-5p, hsa-miR-26a-5p, hsa-miR-20b-5p, hsa-miR-4715-3p, hsa-miR-6768-5p, hsa-miR-3122, hsa-miR-3914, hsa-miR-885-5p, hsa-miR-3646, hsa-miR-133a-5p, hsa-miR-649, hsa-miR-6506-5p, hsa-miR-1292-3p, hsa-miR-4537, hsa-miR-4763-5p,
hsa-miR-381-3p, hsa-miR-4747-5p, hsa-miR-4284, hsa-miR-4709-3p, hsa-miR-548t-5p, hsa-miR-6845-3p, hsa-miR-8058, hsa-miR-6744-3p, hsa-miR-5590-3p, hsa-miR-548aq-3p, hsa-miR-187-5p, hsa-miR-548az-5p, hsa-miR-7155-3p, hsa-miR-6847-5p, hsa-miR-4648, hsa-miR-297, hsa-miR-5696, hsa-miR-6779-5p, hsa-miR-6508-3p, hsa-miR-3173-3p, hsa-miR-185-5p, hsa-miR-99a-5p, hsa-miR-4257, hsa-miR-570-3p, hsa-miR-1972,
hsa-miR-1-3p, hsa-miR-373-3p, hsa-miR-6799-5p, hsa-miR-4329, hsa-miR-3913-5p, hsa-miR-4714-5p, hsa-miR-520g-3p, hsa-miR-520d-3p, hsa-miR-4695-5p, hsa-miR-7849-3p, hsa-miR-4288, hsa-miR-618, hsa-miR-4311, hsa-miR-4680-3p, hsa-miR-181a-2-3p, hsa-miR-3127-5p, hsa-miR-6833-5p, hsa-miR-3613-3p, hsa-miR-3689a-3p, hsa-miR-8081, hsa-miR-296-3p, hsa-miR-1269a, hsa-miR-6870-3p, hsa-miR-1301-3p, hsa-miR-6742-3p,
hsa-miR-100-5p, hsa-miR-30b-3p, hsa-miR-4764-3p, hsa-miR-1257, hsa-miR-4524a-3p, hsa-miR-331-3p, hsa-miR-6743-5p, hsa-miR-5683, hsa-miR-106b-5p, hsa-miR-22-5p, hsa-miR-103a-3p, hsa-miR-4758-3p, hsa-miR-3150a-5p, hsa-miR-15a-5p, hsa-miR-371b-5p, hsa-miR-4738-3p, hsa-miR-6840-3p, hsa-miR-6838-3p, hsa-let-7i-5p, hsa-miR-4276, hsa-miR-548aw, hsa-miR-1233-5p, hsa-miR-6778-5p, hsa-miR-518a-5p, hsa-miR-6780b-3p,
hsa-miR-548j-3p, hsa-miR-512-3p, hsa-miR-6769a-3p, hsa-miR-4680-5p, hsa-miR-940, hsa-miR-324-5p, hsa-miR-513b-5p, hsa-miR-4286, hsa-miR-744-5p, hsa-miR-3938, hsa-miR-148a-3p, hsa-miR-516b-5p, hsa-miR-98-5p, hsa-miR-7-1-3p, hsa-miR-5193, hsa-miR-4649-3p, hsa-miR-7152-5p, hsa-miR-1269b, hsa-miR-4306, hsa-miR-153-5p, hsa-miR-3617-5p, hsa-miR-106a-5p, hsa-miR-218-5p, hsa-miR-4646-3p, hsa-miR-6760-3p,
hsa-miR-549a-3p, hsa-miR-302e, hsa-miR-30c-5p, hsa-miR-7847-3p, hsa-miR-3189-5p, hsa-miR-4752, hsa-miR-6843-3p, hsa-miR-139-3p, hsa-miR-5706, hsa-miR-4316, hsa-miR-548c-3p, hsa-miR-5196-5p, hsa-miR-200a-3p, hsa-miR-192-3p, hsa-miR-4645-5p, hsa-miR-5688, hsa-miR-664b-3p, hsa-miR-4267, hsa-miR-3161, hsa-miR-4538, hsa-miR-1250-3p, hsa-miR-21-5p, hsa-miR-7157-5p, hsa-miR-4757-5p, hsa-miR-223-3p,
hsa-let-7b-5p, hsa-miR-4520-2-3p, hsa-miR-6507-3p, hsa-miR-5582-3p, hsa-miR-148b-3p, hsa-miR-302a-3p, hsa-miR-4534, hsa-miR-30d-5p, hsa-miR-873-5p, hsa-miR-3136-3p, hsa-miR-7160-5p, hsa-miR-6715b-5p, hsa-miR-891a-3p, hsa-miR-877-5p, hsa-miR-3650, hsa-miR-92b-3p, hsa-miR-346, hsa-miR-6809-3p, hsa-miR-1343-3p, hsa-miR-140-5p, hsa-miR-4755-5p, hsa-miR-6126, hsa-miR-4500, hsa-miR-623, hsa-miR-450a-1-3p,
hsa-miR-3187-3p, hsa-miR-7162-3p, hsa-miR-1226-3p, hsa-miR-7106-5p, hsa-miR-3126-5p, hsa-miR-3150b-5p, hsa-miR-4529-3p, hsa-miR-5699-3p, hsa-miR-146a-5p, hsa-miR-892a, hsa-miR-4728-5p, hsa-miR-202-3p, hsa-miR-140-3p, hsa-miR-6754-3p, hsa-miR-3692-5p, hsa-miR-6888-5p, hsa-miR-8070, hsa-miR-519d-3p, hsa-miR-4782-5p, hsa-miR-632, hsa-miR-4762-3p, hsa-miR-4716-5p, hsa-miR-548s, hsa-miR-6758-3p, hsa-miR-4477a,
hsa-miR-9-5p, hsa-miR-1273h-5p, hsa-miR-4731-5p, hsa-miR-383-3p, hsa-miR-1283, hsa-miR-504-5p, hsa-miR-4427, hsa-miR-30c-2-3p, hsa-miR-3163, hsa-miR-30b-5p, hsa-miR-3179, hsa-miR-370-5p, hsa-miR-145-5p, hsa-miR-373-5p, hsa-let-7a-3p, hsa-miR-3185, hsa-miR-300, hsa-miR-199a-5p, hsa-miR-371a-5p, hsa-miR-6507-5p, hsa-miR-4749-3p, hsa-miR-7977, hsa-miR-4688, hsa-miR-4768-3p, hsa-miR-7161-5p,
hsa-miR-101-3p, hsa-miR-7158-3p, hsa-miR-564, hsa-miR-6893-5p, hsa-miR-451b, hsa-miR-7111-3p, hsa-miR-4790-3p, hsa-miR-216a-3p, hsa-miR-19b-3p, hsa-miR-4666a-3p, hsa-miR-1252-3p, hsa-miR-3152-3p, hsa-let-7g-5p, hsa-miR-4701-5p, hsa-miR-154-5p, hsa-miR-6883-5p, hsa-miR-4745-5p, hsa-miR-3662, hsa-miR-5583-3p, hsa-miR-6895-5p, hsa-miR-561-3p, hsa-miR-128-3p, hsa-miR-567, hsa-miR-20a-5p, hsa-miR-653-5p,
hsa-miR-3689b-3p, hsa-miR-548ac, hsa-miR-6815-5p, hsa-miR-4536-5p, hsa-miR-1185-2-3p, hsa-miR-3064-3p, hsa-miR-320a-3p, hsa-miR-4453, hsa-miR-4694-5p, hsa-miR-4755-3p, hsa-miR-146b-5p, hsa-miR-877-3p, hsa-miR-152-3p, hsa-let-7a-2-3p, hsa-miR-4433a-5p, hsa-miR-4692, hsa-miR-6516-5p, hsa-miR-5589-5p, hsa-miR-107, hsa-miR-1228-3p, hsa-miR-6748-3p, hsa-miR-6780a-5p, hsa-miR-129-5p, hsa-miR-6511a-5p, hsa-miR-619-5p,
hsa-miR-6818-5p, hsa-miR-3663-5p, hsa-miR-8087, hsa-miR-4726-5p, hsa-miR-3974, hsa-miR-19a-3p, hsa-miR-149-5p, hsa-miR-125b-2-3p, hsa-miR-515-3p, hsa-miR-433-5p, hsa-miR-23a-3p, hsa-miR-6882-3p, hsa-miR-6867-5p, hsa-miR-1193, hsa-miR-548ae-3p, hsa-miR-6771-5p, hsa-miR-4760-5p, hsa-miR-548x-3p, hsa-miR-4722-5p, hsa-miR-4433b-5p, hsa-miR-5582-5p, hsa-miR-6832-3p, hsa-miR-372-5p, hsa-miR-155-3p, hsa-miR-520c-3p,
hsa-miR-186-5p, hsa-miR-302f, hsa-miR-143-3p, hsa-miR-5008-5p, hsa-miR-7515, hsa-miR-211-5p, hsa-miR-1913, hsa-miR-3133, hsa-miR-484, hsa-miR-543, hsa-miR-1296-5p, hsa-miR-215-3p, hsa-miR-6853-5p, hsa-miR-6794-3p, hsa-miR-3649, hsa-miR-548bb-3p, hsa-miR-5699-5p, hsa-miR-6880-5p, hsa-miR-302c-5p, hsa-miR-3123, hsa-miR-196a-5p, hsa-miR-1294, hsa-miR-641, hsa-miR-335-5p, hsa-miR-527,
hsa-miR-4635, hsa-let-7e-5p, hsa-miR-6814-5p, hsa-miR-26b-5p, hsa-miR-204-5p, hsa-miR-6881-3p, hsa-miR-4781-3p, hsa-miR-548b-3p, hsa-miR-1299, hsa-miR-588, hsa-miR-3612, hsa-miR-6851-5p, hsa-miR-124-3p, hsa-miR-215-5p, hsa-miR-4695-3p, hsa-miR-30c-1-3p, hsa-miR-1208, hsa-miR-4671-5p, hsa-miR-5006-3p, hsa-miR-609, hsa-miR-1184, hsa-miR-17-5p, hsa-miR-629-5p, hsa-miR-3689d, hsa-miR-4673,
hsa-miR-550a-5p, hsa-miR-6808-5p, hsa-miR-4435, hsa-miR-3614-5p, hsa-miR-155-5p, hsa-miR-665, hsa-miR-6500-3p, hsa-miR-7850-5p, hsa-miR-370-3p, hsa-miR-4481, hsa-miR-1304-3p, hsa-miR-6877-5p, hsa-miR-6785-5p, hsa-miR-4667-3p, hsa-miR-6513-5p, hsa-miR-490-3p, hsa-miR-24-3p, hsa-miR-196b-5p, hsa-miR-409-3p, hsa-miR-6778-3p, hsa-miR-3714, hsa-miR-6499-3p, hsa-let-7g-3p, hsa-miR-23b-3p, hsa-miR-126-5p,
hsa-miR-485-5p, hsa-miR-6749-3p, hsa-miR-15b-3p, hsa-miR-125a-3p, hsa-miR-548at-5p, hsa-miR-382-3p, hsa-miR-18a-3p, hsa-miR-486-3p, hsa-miR-302b-3p, hsa-miR-6086, hsa-miR-4693-5p, hsa-miR-548h-3p, hsa-miR-4769-5p, hsa-miR-4478, hsa-miR-212-5p, hsa-miR-887-5p, hsa-miR-4687-3p, hsa-miR-1264, hsa-miR-3689c, hsa-miR-513a-3p, hsa-miR-377-5p, hsa-miR-7151-5p, hsa-miR-1281, hsa-miR-412-3p, hsa-miR-16-5p,
hsa-let-7d-5p, hsa-miR-5694, hsa-miR-5091, hsa-miR-580-3p, hsa-miR-141-3p, hsa-miR-5584-3p, hsa-miR-6509-3p, hsa-miR-520b-3p, hsa-miR-2467-3p, hsa-miR-1288-5p, hsa-miR-671-5p, hsa-miR-219b-3p, hsa-miR-5192, hsa-let-7f-1-3p, hsa-miR-324-3p, hsa-miR-4539, hsa-miR-548d-3p, hsa-miR-193b-3p, hsa-miR-4269, hsa-miR-6835-3p, hsa-miR-338-3p, hsa-miR-520e-3p, hsa-miR-186-3p, hsa-miR-4768-5p, hsa-miR-34a-5p,
hsa-miR-4707-3p, hsa-miR-8082, hsa-miR-150-5p, hsa-miR-4475, hsa-miR-505-3p, hsa-miR-6788-5p
